pharyngeal gland cell
Brugia malayi, WormBase anatomy annotations

secretory gland cell of the pharynx

Identifier: WBbt:0005788
Parent terms: is a gland cell; is a pharyngeal cell

Genes expressed here (1):
- Bma-dpy-31 (Uncharacterized protein;Zinc metalloproteinase toh-2 precursor, putative): WBPaper00035463
